# GO0042345 regulation of nf kappab import into nucleus

Organism: Homo sapiens
Source: miEAA, miRWalk GO mature

microRNAs (13):
- hsa-miR-30e-3p
- hsa-miR-7-5p
- hsa-miR-1225-3p
- hsa-miR-23b-3p
- hsa-miR-335-5p
- hsa-miR-100-5p
- hsa-let-7b-5p
- hsa-miR-24-3p
- hsa-miR-18a-3p
- hsa-miR-375-3p
- hsa-miR-125b-5p
- hsa-miR-26b-5p
- hsa-miR-484
